peristalsis (GO:0030432)
Homo sapiens, miEAA, GO Annotations indirect mature

microRNAs (58):
- hsa-let-7i-5p
- hsa-miR-128-3p
- hsa-miR-129-5p
- hsa-miR-1295b-5p
- hsa-miR-133a-5p
- hsa-miR-140-3p
- hsa-miR-1468-3p
- hsa-miR-148b-3p
- hsa-miR-153-3p
- hsa-miR-155-5p
- hsa-miR-190a-3p
- hsa-miR-1912-3p
- hsa-miR-19a-3p
- hsa-miR-19b-3p
- hsa-miR-2116-5p
- hsa-miR-22-5p
- hsa-miR-302b-5p
- hsa-miR-302d-5p
- hsa-miR-3124-3p
- hsa-miR-3129-3p
- hsa-miR-329-3p
- hsa-miR-335-5p
- hsa-miR-33a-3p
- hsa-miR-362-3p
- hsa-miR-3680-3p
- hsa-miR-3941
- hsa-miR-409-3p
- hsa-miR-410-3p
- hsa-miR-4255
- hsa-miR-4282
- hsa-miR-4304
- hsa-miR-4307
- hsa-miR-448
- hsa-miR-4499
- hsa-miR-450b-5p
- hsa-miR-466
- hsa-miR-4672
- hsa-miR-4724-5p
- hsa-miR-4789-3p
- hsa-miR-499b-5p
- hsa-miR-5011-5p
- hsa-miR-507
- hsa-miR-548aj-5p
- hsa-miR-548an
- hsa-miR-548aw
- hsa-miR-548e-5p
- hsa-miR-548f-5p
- hsa-miR-548g-5p
- hsa-miR-548x-5p
- hsa-miR-557
- hsa-miR-5583-5p
- hsa-miR-603
- hsa-miR-7-5p
- hsa-miR-8066
- hsa-miR-8485
- hsa-miR-9-3p
- hsa-miR-9-5p
- hsa-miR-96-5p
